# regulation of actin cytoskeleton organization (GO:0032956)

Organism: Danio rerio
Source: FishEnrichr library GO Biological Process 2018
Set type: genes annotated to a Gene Ontology biological process

Genes (46):
- ek1 (eph-like kinase 1)
- rhocb (ras homolog family member Cb)
- rnd3a (Rho family GTPase 3a)
- rhoga (ras homolog family member Ga)
- rnd1a (Rho family GTPase 1a)
- dnm2b (dynamin 2b)
- rhogd (ras homolog gene family, member Gd)
- cdc42l2 (cell division cycle 42 like 2)
- rhogc (ras homolog gene family, member Gc)
- gna12a (G protein subunit alpha 12a)
- cdc42l (cell division cycle 42, like)
- arhgap17a (Rho GTPase activating protein 17a)
- efna5a (ephrin A5a)
- rhoh (ras homolog family member H)
- gna13b (G protein subunit alpha 13b)
- rhoq (ras homolog family member Q)
- rnd3b (Rho family GTPase 3b)
- rhov (ras homolog family member V)
- si:dkey-6b12
- rhogb (ras homolog family member Gb)
- rhoab (ras homolog gene family, member Ab)
- gna13a (G protein subunit alpha 13a)
- si:ch211-133l11
- rictorb (RPTOR independent companion of MTOR, complex 2b)
- rictora (RPTOR independent companion of MTOR, complex 2 a)
- rhoac (ras homolog gene family, member Ac)
- efna5b (ephrin A5b)
- si:ch211-114m9
- rock2a (rho-associated, coiled-coil containing protein kinase 2a)
- arhgap17b (Rho GTPase activating protein 17b)
- arhgap44b (Rho GTPase activating protein 44b)
- rhoj (ras homolog family member J)
- arhgap18 (Rho GTPase activating protein 18)
- rhoub (ras homolog family member Ub)
- arhgef11 (Rho guanine nucleotide exchange factor 11)
- rhoaa (ras homolog gene family, member Aa)
- rhof (ras homolog family member F)
- sh3bp1 (SH3-domain binding protein 1)
- cdc42 (cell division cycle 42)
- tsc1b (TSC complex subunit 1b)
- tsc1a (TSC complex subunit 1a)
- rnd1b (Rho family GTPase 1b)
- rnd2 (Rho family GTPase 2)
- rhoca (ras homolog family member Ca)
- rhoua (ras homolog family member Ua)
- mlst8 (MTOR associated protein, LST8 homolog (S. cerevisiae))
